# CRCP

Organism: Homo sapiens
Source: Harmonizome dataset Pathway Commons Protein-Protein Interactions
Set type: interacting protein
Association: protein-protein associations from low-throughput or high-throughput protein-protein interaction data
Measurement: association by data aggregation

CGRP receptor component. This gene encodes a membrane protein that functions as part of a receptor complex for a small neuropeptide that increases intracellular cAMP levels. Alternate transcriptional splice variants, encoding different isoforms, have been characterized. [provided by RefSeq, Jul 2008] (NCBI Entrez Gene Database, 27297)

Genes (134):
RPL23A, H1-5, RPA2, CALCRL, CTCF, XRCC6, RBM28, TFAM, POLR2E, MRPS23, CTSG, PARP2, RAMP1, MNDA, POLR3F, PCBP1, RFC4, LYZ, H4C6, RBM26, PARP1, TIMM13, CIRBP, VAV2, HNRNPA0,
PNKP, RTRAF, NFIC, U2AF2, RBMS1, HNRNPD, RPS6, G3BP2, RPL17, RPS7, HSPA8, CNBP, RPL23, RALY, POLR3E, POLR3C, CHRAC1, FOXK1, RPS15A, G3BP1, RPS3, HNRNPU, H1-10, RPS8, POLR3A,
DNAJC9, CCDC59, POLR3D, POLR1C, POLR3B, H1-0, XRCC5, UHRF1, SSB, H2BC1, RFC2, HNRNPM, RFC3, BANF1, RSL1D1, POLRMT, NFIA, RBM14, RPS25, MSH2, RPS4X, UBC, RFC1, DDX1, RPL22,
AZU1, DDB2, RPL24, RPS26, RAMP2, RPL4, RPS11, RPS10, YBX1, TSLIG3B, RNASE3, RPS24, RBM39, CMSS1, RTCB, TOP1, NFIB, XRCC1, GLUD1, NFIX, RPA3, POLG, POLR3H, PRKDC, HNRNPAB,
POLG2, MSH3, H1-4, RPA1, MPG, HMGB2, CGGBP1, H1-2, POLR1D, POLR2H, RPL31, MSH6, KLF16, SRP14, SNRPA1, ALYREF, RPL35, RPS23, NUCLEOLIN, PEG10, SSBP1, RFC5, MGME1, HNRNPDL, SUB1,
APOBEC3C, HNRNPC, DDB1, FTSJ3, SRP9, SMARCAL1, HMGB1, RECQL, LIG3

Link: http://www.ncbi.nlm.nih.gov/gene/27297
